# regulation of phosphatidylcholine metabolic process

Organism: Bos taurus
Source: Gene Ontology annotations
Aspect: biological process
Evidence codes: IEA electronic annotation

Any process that modulates the frequency, rate or extent of phosphatidylcholine metabolic process.

Genes annotated directly (2):
- ABCA3 (ATP binding cassette subfamily A member 3): involved in, IEA
- MFSD2A (MFSD2 lysolipid transporter A, lysophospholipid): involved in, IEA

Further genes annotated to more specific terms (3):
ACSL3 LDLR SCARB1

Identifier: GO:0150172
Parent terms: is a regulation of phospholipid metabolic process
Regulates: regulates phosphatidylcholine metabolic process
Child terms with annotated genes: regulation of phosphatidylcholine catabolic process (2); regulation of phosphatidylcholine biosynthetic process (1)
